Organism: Drosophila melanogaster
Source: Alliance of Genome Resources disease annotations
Evidence codes: IEA electronic annotation

Associated genes (3):
- eco (Establishment of cohesion): implicated via orthology, IEA based on ECO1 (Sce), ESCO2 (Hsa), esco2 (Dre)
- Sec23 (Secretory 23): implicated via orthology, IEA based on SEC23 (Sce)
- vtd (verthandi): implicated via orthology, IEA based on MCD1 (Sce)

Disease: Roberts syndrome
A syndrome characterized by tetraphocomelia, craniofacial anomalies, growth retardation, intellectual disability, and cardiac and renal abnormalities that has material basis in homozygous or compound heterozygous mutation in the ESCO2 gene on chromosome 8p21.1.
Identifier: DOID:5325
Synonyms: Appelt-Gerken-Lenz syndrome; hypomelia hypotrichosis facial hemangioma syndrome; long bone deficiencies associated with cleft lip-palate; pseudothalidomide syndrome; RBS; Roberts-SC phocomelia syndrome
Parent terms: is a autosomal recessive disease; is a syndrome; is a Ectromelia; is a Hypertelorism; is a Craniofacial Abnormalities
